Organism: Sus scrofa
Source: miEAA, miRBase Seed family mature

microRNAs (1):
- ssc-miR-122-5p

microRNA set: GGAGUGU
